PMC5402045 F2
Homo sapiens, Enrichr library PFOCR Pathways 2023

Study: PMC5402045
Set type: genes read from a pathway figure of a published paper
Resource: https://pfocr.wikipathways.org/

Genes (9):
MYD88 TLR9 IRAK1 GATA3 IL33 FOXP3 IRAK4 IRF1 TRAF6
